protein insertion into mitochondrial inner membrane from matrix
Drosophila melanogaster, Gene Ontology annotations

The process in which a protein is incorporated into the mitochondrial inner membrane from the matrix side. This includes membrane insertion of newly synthesized mitochondrially-encoded proteins, and insertion of nuclear-encoded proteins after their import into the mitochondrial matrix.

Identifier: GO:0032979
Synonyms: insertion of proteins into the mitochondrial membrane from the inner side; protein insertion into mitochondrial inner membrane from matrix side; protein insertion into mitochondrial membrane from inner side
Parent terms: is a inner mitochondrial membrane organization; is a protein insertion into mitochondrial membrane
Aspect: biological process
Evidence codes: IBA biological aspect of ancestor; ISS sequence or structural similarity

Genes annotated directly (3):
- Bcs1 (Bcs1 chaperone): involved in, ISS; IBA
- CG4942 (uncharacterized protein): involved in, ISS; IBA
- OXA1L (OXA1L mitochondrial inner membrane protein): involved in, ISS; IBA

Genes annotated directly: involved in, IBA (4):
CG30412, CG3092, CG3776, CG9863
